Relations of Homo sapiens PIK3CB in curated interaction databases, through Pathway Commons

PIK3CB interacts with AGTR2 (HPRD) [PMID 11459796]; AKT1 (BioGRID) [PMID 26344197]; AKT2 (BioGRID) [PMID 26344197]; ALAS1 (IntAct/BioGRID) [PMID 21900206]; ALK (BioGRID) [PMID 14968112]; APEX1 (BioGRID) [PMID 28986522]; APP (IntAct) [PMID 32814053]; AURKA (BioGRID) [PMID 32989298]; AVPR1B (BioGRID) [PMID 33961781]; BTN3A1 (BioGRID) [PMID 33961781]; CACNG5 (IntAct/BioGRID) [PMID 28514442, 33961781]; CAV1 (BioGRID) [PMID 33961781]; CBL (IntAct/BioGRID) [PMID 14530346, 19380743, 33864160]; CD7 (BioGRID) [PMID 33961781]; CDH5 (IntAct/BioGRID) [PMID 28514442, 33961781]; CHRM3 (IntAct/BioGRID) [PMID 28514442, 33961781]; CIT (BioGRID) [PMID 31586073]; CRK (IntAct/BioGRID) [PMID 19380743, 31980649]; CRKL (BioGRID) [PMID 33961781]; CXCR4 (BioGRID) [PMID 33961781]; DDR1 (IntAct) [PMID 22057045]; DOCK5 (IntAct/BioGRID) [PMID 28514442, 33961781]; DVL3 (IntAct/BioGRID) [PMID 21900206]; ECT2 (BioGRID) [PMID 31586073]; EFNB2 (IntAct/BioGRID) [PMID 26186194, 28514442, 33961781].
PIK3CB interacts with EGFR (BioGRID) [PMID 23956138, 25754235, 31959764]; ERBB2 (IntAct/BioGRID) [PMID 35384245]; ERBB3 (IntAct/BioGRID) [PMID 24189400]; FEM1A (BioGRID) [PMID 33961781]; FLRT1 (IntAct/BioGRID) [PMID 28514442, 33961781]; GAB2 (BioGRID) [PMID 10991949, 14530346]; GNB1 (BioGRID) [PMID 26895380]; GRB2 (IntAct/BioGRID) [PMID 21706016, 28514442, 33961781]; GRK2 (BioGRID) [PMID 12163475]; GTPBP4 (IntAct/BioGRID) [PMID 32707033]; GYG1 (IntAct/BioGRID) [PMID 32707033]; HAVCR2 (IntAct/BioGRID) [PMID 28514442, 33961781]; HCK (IntAct/BioGRID/HPRD) [PMID 12029088, 23397142, 25241761]; HCST (BioGRID) [PMID 33961781]; HPS6 (IntAct/BioGRID) [PMID 21900206]; IL20RA (IntAct/BioGRID) [PMID 28514442, 33961781]; INA (IntAct/BioGRID) [PMID 32707033]; IRS1 (BioGRID) [PMID 23604317, 29526746]; IRS4 (BioGRID) [PMID 33961781]; KCNE1 (BioGRID) [PMID 33961781]; KCNE3 (BioGRID) [PMID 33961781]; KIF14 (BioGRID) [PMID 31586073]; KLHDC10 (BioGRID) [PMID 33961781]; KRAS (BioGRID) [PMID 34079125]; LAMP1 (BioGRID) [PMID 34079125].
PIK3CB interacts with LPAR5 (IntAct) [PMID 33540491]; LRRK2 (BioGRID) [PMID 25854701]; MANSC1 (IntAct/BioGRID) [PMID 28514442, 33961781]; MME (HPRD) [PMID 12529960]; MSH3 (BioGRID) [PMID 35831314]; NBN (IntAct/DIP) [PMID 20368419]; NLGN3 (IntAct/BioGRID) [PMID 28514442, 33961781]; NOL11 (BioGRID) [PMID 33961781]; NTRK1 (BioGRID) [PMID 25921289]; NTRK2 (IntAct/BioGRID) [PMID 35384245]; P2RY10 (BioGRID) [PMID 33961781]; P4HA2 (IntAct/BioGRID) [PMID 28514442]; PAK1 (IntAct) [PMID 25843002]; PCBP1 (IntAct/BioGRID) [PMID 26186194, 28514442, 33961781]; PIK3R1 (IntAct/DIP/BioGRID/HPRD) [PMID 8139559, 10358930, 20713702, 21825134, 22939629, 24657164 and 9 more]; PIK3R2 (IntAct/BioGRID) [PMID 19380743, 22402981, 26186194, 28514442, 32707033, 33961781 and 2 more]; PIK3R3 (IntAct/BioGRID) [PMID 22402981, 25814554, 28514442, 33961781]; PPAN (IntAct/BioGRID) [PMID 32707033]; PRKCD (BioGRID/HPRD) [PMID 11676480]; PRKCE (BioGRID/HPRD) [PMID 9822674]; PTGER3 (IntAct/BioGRID) [PMID 26186194, 28514442, 33961781]; RAB5A (BioGRID) [PMID 15328530]; RAB5B (BioGRID) [PMID 11432782]; RAPGEF5 (IntAct/BioGRID) [PMID 28514442, 33961781]; RNF19B (IntAct/BioGRID) [PMID 28514442, 33961781].
PIK3CB interacts with SEPTIN9 (IntAct/BioGRID) [PMID 30021884]; SF3A2 (IntAct/BioGRID) [PMID 32707033]; SPG11 (IntAct); TFCP2 (IntAct) [PMID 20195357]; TGFBR2 (IntAct/BioGRID) [PMID 26186194, 28514442, 33961781]; TMEM52B (IntAct/BioGRID) [PMID 28514442, 33961781]; TMEM74 (BioGRID) [PMID 33961781]; TP53BP1 (IntAct/BioGRID) [PMID 32707033]; TPR (BioGRID) [PMID 35271311]; TRIM25 (IntAct) [PMID 22810585]; WDR26 (BioGRID) [PMID 26895380]; YWHAQ (IntAct/HPRD) [PMID 7479742]; ZDHHC1 (IntAct/BioGRID) [PMID 28514442, 33961781].
PIK3CB is in a complex with PIK3R1 (IntAct) [PMID 10372961, 10508235, 11114738, 13678960, 14681455, 15689573 and 7 more]; PIK3R2 (IntAct) [PMID 10372961, 10508235, 14681455, 15996891, 16307172, 16621671 and 4 more]; PIK3R3 (IntAct) [PMID 14681455, 20379207, 24587488, 26140278].